Organism: Canis lupus familiaris
Source: Gene Ontology annotations
Aspect: biological process
Evidence codes: IEA electronic annotation

Genes annotated directly (1):
- ARL13B (ADP ribosylation factor like GTPase 13B): involved in, IEA

GO term: interneuron migration from the subpallium to the cortex
The directed movement of interneurons from the subpallium to the cortex during forebrain development.
Identifier: GO:0021830
Parent terms: is a substrate-independent telencephalic tangential interneuron migration
